# MYC_MCF-7_hg19_2

Organism: Homo sapiens
Source: Harmonizome dataset ENCODE Transcription Factor Binding Site Profiles
Set type: transcription factor binding site profile
Association: gene-transcription factor binding site profile associations by binding of transcription factor near transcription start site of gene in cell line
Measurement: transcription factor DNA-binding by ChIP-seq

Genes (2162):
AP4M1, RIOX1, CACNG4, ADGRG2, ATP6V1G2, ALKBH1, AATF, SPEM2, HDHD5-AS1, BTG3, ADCY1, ACSL6, CCNG1, CBX6, CDC37L1, SPOUT1, CHERP, BMPR2, CCDC15, CASZ1, CLASP1, AIG1, CARHSP1, ARMC2, ADAM17,
CLCN7, C1orf74, CCNYL1, FAAP24, MYG1, CD44, BPIFB2, ADGRL1, ATG16L1, AK8, ACTA2, C5orf22, ALMS1, NCBP3, C1orf174, APOOL, ACAA2, AKR1A1, AGTR1, CCDC112, CHRNE, AQP4-AS1, CAV1, ARFIP1, CFAP20,
CBX3, CCDC24, CBS, CCDC90B, CEBPA, BTN2A3P, SLIRP-OT1, ATP1A1, BMPER, ANKRD29, ACADM, CCDC85C, ASAP1, CALU, ANKRD24, CFAP418, CLDN18, ANKS3, ALKBH4, CDKL4, ZNG1C, ARMCX3, ADAP1, ARMCX5-GPRASP2, AARSD1,
ABCC8, CCNG2, BEAN1, CHCHD2, ACVR2B, CENPT, COA8, MACIR, C2orf69, C19orf12, CDON, CENPS-CORT, ADAMTS10, ALDH7A1, AMDHD2, ACAD8, CAMTA2, CADPS, ACTR3, CFAP53, ACADS, ALDH4A1, AMIGO2, RNF32-DT, ATP5ME,
ADRB1, APOC1, CDK12, AQP3, CITED1, AUH, ANKRD19P, BFAR, CEP120, BLOC1S3, AFF4, ACOT8, BLCAP, ADAM11, ASB9, B4GALT1, TSLIG2, AHNAK, BCKDK, ARHGAP22, AKIRIN1, IRX2-DT, ANKRD63, CDK11A, BAGE5,
ACOT4, CHP2, ATP5MG, ACTN4, ARHGEF26, AJM1, ARSD, BIRC6, CAMK2B, BRD7, CDC26, KYAT3, CCNB1IP1, ABCC4, C9orf85, CHRNB4, AMPH, CENPN, CHMP2B, CAPZA2, ACLY, CDC42BPG, AAR2, CISD3, AUTS2,
ABCG1, CD164L2, ALDH5A1, CHRNB1, CENPB, ABHD10, BTG2, ANXA2, ACVR1C, RPP38-DT, CAPRIN1, C18orf32, CDK6, C10orf67, CCM2, ANP32B, CHCHD10, ANO7, CHST7, ASF1A, ABCB9, BTBD10, ARRDC1, C18ORF21, ANXA7,
CDC16, ANXA4, C22orf46P, ARF1, CEBPD, CHST10, CCDC9, C7orf25, INAVA, ABLIM3, ANKRD18A, CD83, ABHD3, ATXN2L, CDR2, ANAPC4, BACE1, ANAPC7, ABCB6, CCDC144BP, ALDH1L2, C1QL1, ASXL3, AQR, CIRSR,
CASP3, CEACAM20, C1orf53, BRME1, ANGPTL4, CCAR1, ARMH4, ARSK, B3GNT3, CEP164, ARHGAP5-AS1, C19orf25, CERS1, CABLES2, C11orf68, ARID1A, ARFRP1, ATR, AQP10, CAPN10, BCL2L2, CEP131, CEP162, CCDC185, CCDC126,
ATXN7L3, AAMP, CIB3, SMIM29, BUB1B, CDT1, CD14, ALG13, ATG4A, CEMP1, ABCF3, CIMIP6, CCDC87, CDCA5, CFAP57, CAPN15, CALM3, ARHGAP26, ARL6IP6, ARFGAP2, BNIP1, CACNA1D, NOPCHAP1, DCPH1, ADGRF3,
CHMP1A, ATRX, CCSER2, BARD1, ARNT, AFF1, ARL6IP4, CHST8, BLOC1S5-TXNDC5, CCND3, CABLES1, BAX, APPL1, ARID3A, CEP170B, ATPAF1, CAPZA1, BLOC1S4, CINP, CENPQ, COQ8B, ALAD, ADPRS, C19orf53, C3orf52,
C16orf95, ARPC2, C11orf24, TMEM250, ATP2A3, BRCA2, AIRIM, ABCD3, CCL23, ADCY5, CEP76, CCDC127, ARPC4-TTLL3, AGK, ACTR1A, CCDC88C, TMEM121B, ALKBH8, CELF6, CIRBP, KICS2, BOP1, CFAP74, CHRAC1, B3GLCT,
PHAF1, CA2, CHST3, ASAP2, AJUBA, CDK7, CKS2, CDK1, ARHGEF11, ANAPC15, CCDC107, CHD5, B3GNT2, BCAP29, ATP5F1EP2, CCDC142, CHCHD3, BLOC1S5, CHST13, CHAMP1, CDK13, BLZF1, ATP6V1B2, C5orf15, AKR1E2,
ADCY8, ACVR2A, BOLA1, CA3, B2M, CALCOCO2, CLDN1, AZI2, ALG11, CCK, ARFGEF1, CCDC28B, BHLHA9, AEN, ABCB1, CFAP119, AURKA, AGPAT3, BRD4, CCDC169-SOHLH2, CACNA1G, AHCYL1, AKAP1, C11orf71, C14orf119,
C4orf36, CDK2AP2, CHD7, AP3S2, AP5M1, C2CD3, ANKS1A, ABHD11, BEND6, BAHCC1, CFLAR, C1orf122, CDC42BPA, CHMP1B, C22orf23, BHLHE41, BOD1, AARD, CERK, CDAN1, CHMP4C, CACTIN-AS1, CERKL, CFAP161, CHMP5,
SVBP, ADCY6, ARFGAP3, ATP5PO, AZIN2, CACNA1S, ACSF3, QTGAL, NKAPD1, CDKN1B, CBR3, CDH23, ACTL8, BOLA2B, MIR1915HG, BCL2L11, AREL1, ARHGAP11B, SPINDOC, BORCS7-ASMT, ATP5PF, BRD8, TOP6BL, CDK18, ANKRD27,
ANKRD31, AP3S1, NAXE, AGPS, GET3, C8orf34, CELA2B, ATP5IF1, BARX1, CFL1, BRCC3, CCDC39, CDC73, ANKRD52, C2CD5, CELSR1, CEP152, CD58, CFAP276, STMP1, BEND2, AMOTL1, CAMSAP2, CDADC1, CELF1,
ADAM32, CHST1, KYAT1, APPBP2, CD7, BAG4, CD99L2, AMN1, APBB2, C22orf39, CCDC174, CEP15, CA5B, BAZ1B, GPAT4, C2CD4D, CENPK, CHDH, ASB6, BRI3, BRINP2, CCR5, ASPH, ASIC4, C16orf46,
ABCB10, BSPRY, AP2B1, C3orf80, CDNF, AKAP8L, AKAP9, ATP5MC1, CATSPER2, C16orf86, GON7, ABHD5, ATP6V1F, ARHGEF2, BCL6B, CIMIP5, ADO, ZNG1B, ACIN1, CCDC150, CASP8AP2, CDYL2, CLMB, ASTE1, BARX2,
ANG, CATSPER2P1, CDH3, CCNL2, CIMIP2C, PAXX, AVPI1, B3GALT6, CEPT1, B4GALT3, AANAT, CADM2, APRT, CAAP1, CCDC86, BAZ2A, BCKDHA, ARL5B, APBA2, C17orf107, BRK1, CCZ1B, CACNG7, AIMP1, ARPC4,
CDKL3, BRIP1, CBX2, CDIPT, BEX5, B3GAT3, AKTIP, CBLL1, ANKMY1, CIAPIN1, ABL2, ADM5, ALKBH7, INTS15, BMS1, AP3M1, BSN, BLMH, CCT6B, BCAS3, CDK4, C22orf42, CBX3P2, BIK, BNC1,
CPAP, ABI1, C1GALT1C1, CISH, MEIOC, APOO, C8G, ARID4A, ARL8A, ANKRD30A, ACADL, ADHFE1, C19orf73, PRMT2IP, ADAM23, TWNK, AP1M2, BTBD8, B4GALT2, CACNB2, CAPN13, CASP9, APCDD1, BCR, BTBD1,
ALDH6A1, CCDC89, CCT2, ALOX5, C2orf42, CENPL, C1GALT1, BTBD6, ATG12, CENPI, ASB8, CCDC171, ACTR3B, ANKH, FERRY3, ANAPC13, ATXN1, C10orf88, ANGEL1, CARTPT, CHN2, ARHGEF10L, C2CD4A, ABCE1, ALKBH6,
CDK17, AMACR, ASXL1, ATP5F1D, ATP6V1A, BTF3L4, ALG2, ATG9A, CITED4, ARAP2, ARPP19, CCP110, DMAC2, CDK5, ADM2, C6orf89, CAT, ASL, ANP32E, ADAMTS9-AS2, CCDC102A, CCDC42, ASMT, ATF7IP2, APBA1,
ARHGAP11A, ARPC1A, BCL11B, CASC2, BMP1, CCT6A3P, ARFGEF2, BASP1, ACTR10, CDK19, ACTRT3, ARMC10, ANKRD13A, ACAA1, C6orf120, B4GALT4, CAPZB, AFG3L1P, LIAT1, AVL9, BAZ2B, CCPG1, AGL, CCDC121, SNHG28,
CCT8, BDNF-AS, ATG4C, FAAP20, ACSS2, NICOL1, AS3MT, ASF1B, AP1S1, ARHGAP44, ARIH2OS, ACADVL, RLIG1, BBS7, CHAF1B, CDCA7L, ADCK5, AMDHD1, CDIN1, CACNA2D1, C17orf100, BIN3, C8orf44, AP3M2, ANAPC10,
BAD, ARL8B, APOM, CAB39, AHCYL2, CEP78, CISD1, CKLF-CMTM1, CEP192, CBX1, ATG10, ATF6B, NAXD, CHMP2A, CCNK, AGRN, ABCA5, C1QTNF1, GPAT3, ARHGEF17, ADM, C1R, APEX1, BTBD7, AEBP2,
POPDC1-AS1, CEMIP, CAGE1, MAPDA, CA4, CHIC1, AGFG1, CKAP2, CFAP210, CCNB2, ART5, APBB3, ANKRD36BP2, BTBD9, ACTG1, TMEM266, AP3D1, ACTL10, ATP6AP1, CDH15, ARHGAP18, C11orf96, BABAM2, C1QL2, ALYREF,
CCNB1, C15orf40, BID, CDC123, CCNI, FAM174C, ADGRB2, ADRA2A, GATD3, CA5BP1, CEP89, BCL10, C1orf198, BUD31, CAMKMT, CHCHD7, CDC42SE1, ARHGEF28, WASHC3, ACOX3, CCDC82, ANLN, AHSA2P, BTN2A1, APBA3,
ATG14, BAZ1A, CZIB, ADCY3, B3GNT4, CCDC18, CEP128, C1orf210, APLP2, ABCF2, AP2A2, APP, CFAP97D1, ASTL, AFAP1L1, AGPAT1, SPACA9, CA7, CEP70, ATP2A2, CEP170, CDC42EP2, C5orf63, B3GALNT2, CHIC2,
BRWD1-AS1, ATRIP, CBX5, BEST4, ADGRB3, CHKA, CHD4, ANKHD1-EIF4EBP3, CCDC59, C9orf50, CLASP2, BCRP2, AMOTL2, ATAD2, HIKESHI, AMMECR1L, CD300LG, ATF4, ANKRD54, ATMIN, BBOF1, CARD9, FAM241A, CDC23, CDC20,
CALHM2, ADCY4, ARMH3, ARAP1, CFAP90, B4GALT7, SPMAP1, CLDN12, AHCTF1, CDK5RAP1, CD63, ADGRA1, AKT1, CHST15, AK7, ALKBH5, ANKS1B, ANAPC2, ARMC9, BOLA2, AFMID, EPCIP-AS1, ATG4B, TRMO, ANKIB1,
ASH2L, BCL2L2-PABPN1, CHCHD5, ASPSCR1, BCL7B, BLVRA, BAGE3, BRCA1, C1orf115, ARHGAP4, CDCA3, CAMK1D, TSPOAP1, AGGF1, BCL2L12, CAV2, CDS1, CD6, ATP6V0C, BRAP, ABCC5, CFAP43, AIFM1, TEDC1, BLOC1S6,
CCDC28A, CFAP263, ASPM, CAPS, CALHM1, ATF1, BBS1, BCL2L1, CERS6, C1orf35, CCKAR, ARHGEF12, ARL16, ATP6V1D, DNAAF8, BCAR1, AIDA, CCDC14, ASH1L, AGO3, CDK9, ACOT13, ARMCX2, TMEM132E-DT, ABCA11P,
ACOXL, CEP68, CBARP, CARINH, ADRM1, CDHR2, CECR7, ANKRD16, CCNC, C20orf144, BIN1, ARMC6, ABHD14A, BIRC5, AAMDC, ASAH2B, ABCA2, RTRAF, BTN3A2, AVPR1B, CIZ1, ARRB2, CEP41, CENPP, ASB1,
APEX2, CA12, MAB21L4, ARHGEF26-AS1, CHMP3, ANKRD36B, CKAP2L, ACP6, CDC45, MTRFR, CFDP1, ANKRD34B, ARNT2, ADAMTS14, CALM1, CEP350, CILP, CARS1, CCT6A2P, ANKS6, ALG3, C6orf62, POLR1G, ASTN2, BCL2L13,
CASC15, CDR2L, ADGRL2, ALG14, CALCR, CDS2, ANKRD17, ANKRD36, QNG1, ACER2, C9orf40, CEP19, CCDC51, FIRRM, TEX55, ALKBH3, CHD6, BMPR1A, CAP2, CCDC77, CCDC81, CCSAP, ATAD1, CAMSAP1, CHCHD4,
APOC4-APOC2, ACHE, ANAPC5, CCDC157, ADSL, CENPO, ODAD3, ARL17A, ALS2, CEP126, ACBD4, ABHD17C, ABHD17B, ACOT1, ALG6, BBS4, CHPF2, CDC34, BORCS7, BCAS2, CCDC177, ATP5F1C, CCDC137, CDK10, BATF3,
BRD9, CCDC159, CACNA2D2, APAF1, CENPW, BRWD1, CCDC85A, BRAF, ABCA17P, ANKMY2, CHST14, BOLA3, COQ8A, ACTR3C, COXFA4L3, CCNA2, ASCC1, ADAMTSL5, CDCA2, BCAR3, BBS2, BCAT1, AGAP1, ARCN1, ANTXR2,
ANOS1, ABHD16B, CCNH, CCDC69, C18orf54, CDK11B, CGN, APOC4, CATSPERE, ATP5MF, CKMT1A, C8orf58, BMP2, CALB1, ATF2, ATP11B, ASXL2, ARID3B, CD81, ARL4D, ABCA1, CDKN2D, ALDH16A1, CHCHD1, ANKRD53,
CCDC124, ACY1, C1QL4, ARHGDIG, BRPF1, BNIP3, C16orf89, CHD3, GOLM2, AK2, ACTR8, BLOC1S2, ATAD3A, ATP6V1H, ACER3, ADAMTS19, BBX, C8orf48, BOD1L1, ASTN1, CFAP68, CCDC144CP, C19orf44, CASKIN2, ARID1B,
AAAS, CCT3, CCDC110, BCL2L10, ATF6, ARG2, CCDC144NL, AKAP7, CDH22, STUM, BUD13, ACOX1, AKAP13, ACO1, BYSL, APEH, CHAC1, BRF2, ALCAM, AKAP17A, ACBD6, ACO2, ARID2, ABCB8, AMZ2,
AHCY, C3orf38, ATP5F1E, CD2AP, ARMC8, ASB13, CAMK2D, BBS9, CCDC117, ALAS1, ALDOC, ATP9B, AKIRIN2, AGBL1, ALG12, BLM, CCDC22, ALDH3A1, ATP5MF-PTCD1, FIMP1, CGGBP1, C4orf33, ARFIP2, ADAMTSL3, BANF1,
AP4S1, AKR7A3, AGO1, ASNS, CD1D, BKGD, ARSG, ADGRF2P, AFAP1-AS1, AADAT, B9D2, CD55, CANX, CASP7, APLP1, CDK2AP1, CDH24, PEX39, ARL2-SNX15, CAPNS1, B4GALNT1, CDRT15P3, ANAPC1, ACSL3, CDK20,
CASP2, ATP10D, C1orf159, PGGHG, ILRUN, ATRNL1, AGAP3, CLCN2, ACD, ADAT2, ASPHD2, BMP8A, ATG101, AP3B2, CKMT1B, ASCL1, VPS50, ARL6IP1, CASP8, AXIN1, ATG3, BMP2K, AP1AR, BHLHA15, ARHGEF40,
C1QTNF2, CD160, AK9, BATF2, API5, ACE, C12orf57, ATG13, ATP7A, CIDECP1, CAMK4, CLCF1, ADAR, BACH2, ATP1A3, AGBL2, BECN1, CENPH, CD47, ACSL4, TMEM267, ADPRH, CALHM3, C17orf58, CDK5RAP3,
ATP5PD, CACYBP, BFSP1, ATP2C2, DIPK2A, CLDN11, ANKRD49, BRI3BP, ACTR2, ATP6V0D1, CAP1, ALOX12P2, BNIP3L, ANKRD28, ACBD3, CALR, ALDH1A3, C12orf75, ABCD4, CDC42EP3, ATF7, CHEK2, ARMCX5, ANKRD6, C15orf61,
DNAI7, BICD2, CIAO1, REX1BD, CCNO, LINC03124, ANKEF1, ATXN1L, TEX44, ANKRD9, BEX4, CBFB, AIFM2, ALKBH2, C2orf68, ALS2CL, ATF7IP, BBC3, B3GALT4, BTBD3, CHURC1-FNTB, LINC02913, CEP63, C14orf132, ATRAID,
CFAP20DC, AARS2, APOBEC3H, ATG5, B4GALNT2, CACNB1, CAST, ZNG1E, CCT6A, ANKLE2, CHCHD6, ADAMTS7, ANGEL2, NDUFAF8, ARMC1, ANKRD40, BAG2, SGF29, AGTPBP1, ATP8B3, AASDH, ANK2, BMAL1, CENPF, RBIS,
ANKRD18B, CENPM, ATL1, AXDND1, BCL7C, C11orf91, TLE5, XTBD1, CALB2, CKLF, ODAD1, CCDC43, CDC6, ARIH1, BICDL2, C5orf34, ACOT11, CDC42EP1, AKAP5, BOK-AS1, CAHM, RUSF1, BNIP5, CYREN, ARHGAP1,
BCL9L, CCDC170, RMC1, ADAMTS9, B3GALNT1, ATP7B, PGCKA1, C9orf163, CCT4, APBB1IP, ADNP2, CCDC32, ARHGAP5, CEP250, YJU2B, AASDHPPT, CCDC38, ARHGEF10, CHMP6, CGREF1, CDKL2, UTP4, ARHGAP29, LCOR, ACOT9,
CELSR2, C8orf33, ARHGEF3, BATF, AMOT, BAG5, C3orf62, ACVR1, CACNB4, C1orf56, DNAAF9, ABHD6, ARHGEF1, FSAF1, CAMKK2, YJU2, AURKAIP1, CDC42, ANKRD13D, ATP6V0E1, KNL1, APLF, C1D, BTAF1, AHSA1,
CEP112, ATP13A2, CCDC163, ARL3, ARF3, CHD8, ADAM8, C19orf47, CD99P1, AKAP11, ACOT7, ARMCX6, AFG3L2, CHST11, CBX7, AGPAT5, CA11, AKIP1, CBR4, ATP13A1, ANKRD12, BRICD5, ARL4C, CACNB3, CDC37,
BTD, ANKRD50, ATG16L2, BCL3, ACSS1, CIC, AOPEP, ASIC1, CDKL5, ADRB2, ATG4D, ARHGEF19, ADAMTS20, BCL7A, CHUK, CRYBG2, CDK8, VPS35L, ALPK3, BAK1, CHMP4A, C10orf95, BAG1, ALDH18A1, ARL6,
ANTXR1, GPRASP3, CFAP410, ATXN7L2, CCNE2, ADAM15, BUB3, CES4A, CAMKV, MTNAP1, BRAT1, ADGRF4, MOSMO, C6orf132, ADH5, CHLSN, CCSER1, CAB39L, B9D1, CCDC148, SELENOH, AVPR2, CHTF8, APMAP, CDC27,
CHPF, BCAT2, CIART, ATAD2B, AVEN, BBIP1, CENPBD1P, AHDC1, AR, CHN1, C2orf76, CBL, AGBL4, ATG7, CDKN3, ABTB3, ARIH2, CEP135, ALOXE3, BET1L, ANKRD10, CCDC106, ATP1A1-AS1, CHRM1, BHMT2,
ACTR6, BTRC, INTS13, CFL1P1, CEBPG, ABCC1, ADAMTSL4, C1orf220, BRF1, ABI2, ATP6V0A1, ANO10, CCDC50, CEL, CAD, CATSPERD, ABHD15, LINC02875, CEP97, CDV3, ABR, CEP44, ABCA7, BAP1, AGBL5,
BAMBI, AGAP11, ARL13B, CEP290, APLN, BCS1L, ATP5MC2, ADSS2, ASCL2, NOCT, CDHR5, CLBA1, BPTF, ASB3, BACE2, CDC42SE2, AKAP8, CABIN1, AUP1, LINC01621, CBX8, ATP5MC3, ADSS1, BPIFB6, ANO9,
ANK3, CIRBP-AS1, B4GALNT4, ALDH1A2, CEP85, CCNJL, C19orf48P, C8orf76, CDPF1, TIMM29, AMIGO1, CCNT2, CARD10, ADAM22, BMP4, CC2D1B, RIMOC1, ARMC5, CARNMT1, ASNSD1, CFAP61, ERG28, C1QBP, SLF1, UQCC6,
ANGPTL5, AP3B1, AHI1, BZW1, CPLANE1, CASD1, CAMTA1, ALG10, CARS2, AP1G2, CDC42BPB, CBY3, ARRDC3, CFHR2, BTN2A2, CFAP52, ANKRD39, ACBD7, CATSPERG, ATP11AUN, CCDC7, ARGLU1, AZIN1, ABHD12, CACFD1,
AP1S3, ABHD14A-ACY1, MIX23, CD2BP2, CASP6, CCZ1, FAM241B, ADORA1, CFAP97, CCDC12, C9orf43, CCT7, CDC25C, ARAF, ATOX1, SHFL, ATXN2, CSTPP1, ARSB, ATXN7, ODAD2, ATXN7L1, C12orf43, ARHGAP12, C17orf75,
ATG2B, BMP6, ABHD13, CDK5R1, APPL2, AGMAT, ANKHD1, MICOS13, CFAP36, CCDC34, BMP8B, BSG, BSN-DT, CEP295, BPNT1, BORA, CLCN5, ARF6, CDH1, CCNI2, CCDC162P, ASCC2, ARL4A, CETN3, CENPE,
BCOR, BCKDHB, CASK, ZFTA, ABCA3, AK1, C1orf216, C3orf70, ANO8, CDCA8, ABT1, ARMC7, LINC02908, CFAP184, C21orf58, CHKB-CPT1B, ADIPOR1, CLASRP, CBFA2T2, C3orf18, CHAF1A, CAMK1, ALX4, CERS5, ADPGK,
CAPN1, ARHGEF39, ATP8B1, CDCA4, ACAT1, C8orf74, ACACA, BIVM, ANKRD13B, BCL2, ANKZF1, CAMK2N2, CCT5, ABRACL, ABCD1, ATAD3B, YWHAH-AS1, MCUB, EMSY, AFTPH, BDP1, CKAP4, AZU1, ADARB1, AP2S1,
CLCC1, C5AR2, ANKRD34A, AKAP10, C19orf33, CD46, ADK, BORCS6, BRPF3, CEP72, ANKRD18DP, CYBC1, AMD1, AIP, ADAMTS1, CEP57, CCDC6, ADGRE2, CEBPZ, ANKRA2, CDC25B, CEP57L1, ADRA2B, ANKRD2, GRK3,
MISO1, ARVCF, CCR10, ARHGAP21, CCAR2, ABL1, ATP5PB, C1orf21, ASB7, ANO6, AGO4, MTRES1, BTBD17, CCDC186, ACAT2, ALG5, CHST12, CCDC25, ACAD10, BCAS4, ARRDC1-AS1, ARL14EP, CAPS2, C8orf82, ASCC3,
AP4B1, AGPAT2, C2CD2, CD28, CBR1, CCDC122, C11ORF48, ATP6V1C1, ADIRF, ADAMTS8, AP1M1, CAPRIN2, ARHGAP33, AK5, ATP11A, GRK2, CETN2, CHMP4B, RAB5IF, ABCG2, ATOH7, CALCB, B3GALT5-AS1, ADIPOR2, ADAP2,
ARL6IP5, BMERB1, ATE1, CDC20B, CCND1, ACAP3, ARPC1B, ARHGAP19, BAIAP2, CCNDBP1, ATAD5, AK3, C5orf47, AACS, BAG3, CDC7, ARRDC2, ACP2, ACYP1, AP2A1, AP1S2, CDC40, BAGE2, AK4, BACE1-AS,
CARD19, ACADSB, BZW2, AGTRAP, ACVR1B, BOK, METTL26, C12orf42, CHRND, BROX, CHEK1, BMI1, CACTIN, CALCOCO1, ACTMAP, BCAM, CALM2, BRINP3, BCAP31, B3GNT8, AQP11, ARRDC4, CCDC88A, BLVRB, ACP1,
C5orf24, CD151, CCNF, CC2D1A, CCDC138, ANKRD20A5P, ADAM10, BMPR1B, ABHD14B, CDC42EP4, CKS1B, ADCY9, ANXA2R, BMAL2, B3GNT1, B3GAT2, CDKAL1, CHURC1, SNHG32, ARL5A, HPF1, ARSA, LTAP1, AP4E1, ABLIM2,
CAMKK1, ANXA5, BOLA3-DT, ATP6V0B, CHRNB2, LINC03042, C16orf82, ALDH3A2, ATXN3, BBLN, ATL2, CACNA1F, BARHL1, AIMP2, ARMCX1, CD302, CAPN7, AMIGO3, CCNL1, CBX4, CHRNA4, CFL2, ANKRD26, CERCAM, BIRC7,
CENPC, SPRING1, AARS1, CFAP298, ALDOA, EPOP, CFD, CAND1, CACNA1H, CACUL1, CCDC180, CAPN5, BTG1, AP1B1, CDC25A, C6orf141, BCL6, APOLD1, ATP9A, BRMS1L, C1orf52, CCDC92, CD274, CHTOP, ANAPC11,
AKT2, CCDC74A, AIF1L, C11orf58, BRD3, AKR7A2, CENPS, CD320, RRM2, CHSY3, RMP64, CEP104, C6orf118, CCDC57, ANKAR, ATP6V1C2, ADI1, ALOX12B, ASS1, ATP6V0A2, CDKL1, ADGRE5, AKT1S1, ADCK1, ALOX15P1,
C1QL3, ARHGAP17, SAMTOR, BTN3A3, ATL3, CKB, AHSG, PPDPFL, ASAH1, BNIP2, ABCC3, ARHGAP8, ARV1, ALG9, CADM4, CC2D2B, CCNE1, C9orf78, AURKB, HAPSTR1, ABTB1, CHPT1, BAHD1, BIRC2, ADISSP,
AGFG2, C8orf44-SGK3, ANKRD11, ATPAF2, ACTR1B, CBY1, CCDC85B, B4GALT6, ATXN10, CDK16, BAGE4, CCDC47, ARMC3, AREG, ARPC3, BMS1P4, CDC5L, CCDC169, ANKRD46, MAIP1, CHRNA5, CAPN8, AP1G1, ATP5F1B, CADPS2,
CHFR, CBLC, ADD1, PRXL2C, BACC1, AFAP1, ADAMTS17, ABCC10, A1BG-AS1, BTN3A1, CCDC83, ODR4, CCDC134, BRIX1, ALG10B, AAK1, ATP1B1, CFAP69, ADAM9, BANP, CD80, BHLHE40, ARRB1, C19orf81, CHGA,
CCER1, TEDC2, ARHGEF15, ANAPC16, ACAD9, DNAAF19, ANXA3, CASC3, CDKN2C, C1orf50, ATP5F1A, ATP1B3, AAGAB, C2orf15, CEP95, ADAT3, CELSR3, PIERCE1, ATP6V0E2, CHKB, FMC1, CANT1, ABCC13, DOCK8-AS1, VMA22,
ADAM12, ADCK2, ATM, ADGRV1, ADAT1, ARFGEF3, ANXA9, ATP6AP2, APH1A, ARL1, ARHGEF37, BEX2, ADGRG1, ACCS, CELA2A, CEACAM8, BTF3, CHP1, CGRRF1, C7orf57, AKR7L, ARHGDIA, CEP83, PCOTH, ATRN,
AXIN2, ARPC5L, ACTBL2, CDIP1, ADNP, ANO2, ALOX15, CES2, CEBPB, ACAP2, ACBD5, CCDC66, ARF4, BICDL3P, ACTB, AEBP1, C10orf71, BIRC3, CCDC93, ADPRM, ACTL6A, CHGB, ZNG1A, AMPD3, CASR,
ARMH1, BICD1, ACYP2, ATP8B2, ATP6V1G1, BLOC1S1-RDH5, ALG1, AGO2, CHAC2, CCNJ, CENATAC, CHD1L, ARL15, BOLL, AMER3, CFAP46, ARF5, C9orf72, BTBD2, CALR3, CD164, ADAMTS6, AP2M1, TRAPPC14, APOL2,
ARPC5, SHLD1, WDCP, CD68, CA8, ADORA2B, CCDC62, DORIP1, CATSPER1, CCDC184, CD8A, APIP, BRMS1, CAMK2G, CDKN1C, ATIC, ARHGAP10, CERS2, C6orf52, BAGE, CCDC102B, CAMLG, CCDC71, ALDH3B1, CHORDC1,
CCRL2, CD276, A1BG, CCDC97, CCS, CLCN3, CLDN19, ALDH9A1, CENPV, C12orf60, TMEM268, ATXN7L3B, CERS4, MRNIP, C2CD2L, AOC2, CDCA7, BBS10, ABHD2, ARHGAP19-SLIT1, ACTR5, BUB1, APC, AGBL3, ATG2A,
ATF5, CKAP5, CCDC74B, ARHGEF18, BCLAF1, BICDL1, AJAP1, POPDC1, CHTF18, CDKN2AIP, AP5S1, ASPHD1, APH1B, CEP55, ACY3, CCDC146, AGA, CISD2, CCDC71L, CCNT1, ABCG4, CIB1, ANKRD34C, CITED2, BPHL,
RTL10, BTBD19, B4GALT5, AMPD2, CCDC3, ARFGAP1, ADGRA2, ARID4B, BBS5, HDIP1, CARF, AHR, CENPU, ACAD11, BLOC1S1, AP5Z1, ANKRD37, ANKRD44, ANKLE1, AUNIP, BAIAP2L1, CFAP70, CDC42EP5, ZNF22-AS1, CDC14B,
CCNA1, BSDC1, ALDH1B1, BET1, CABP1, CRYBG1, ADGRA3, CAMK2N1, BDKRB2, ACTN1, ANP32A, CD109, ANKRD42, CFAP206, CEACAM5, ANKFY1, ABTB2, ABHD18, ARID3C, TRIR, ARHGEF16, ADGRG6, ARL2, BEND3, CIPC,
ACTN3, ARK2N, ATP8A1, AMZ2P1, ARAP3, CLCN6, DMAC2L, ADRA1B, CFAP157, FAAP100, ANXA6, C21orf91, BTC, CARM1, ADAMTSL2, ANKRD13C, APTX, ARC, ATP5MJ, CCDC61, C4orf46, AMER1, ASB16-AS1, AMFR, ALG8,
BCCIP, CCDC40, CHSY1, ASAP3, CACHD1, BCDIN3D, BOC, CA13, CBLB, CCDC78, ARL2BP, CHD9
